microRNA set: negative regulation of Schwann cell proliferation (GO:0010626)
Species: Homo sapiens
Database: miEAA, GO Annotations indirect mature

microRNAs (274):
hsa-let-7a-5p, hsa-let-7b-5p, hsa-let-7c-5p, hsa-let-7d-5p, hsa-miR-101-3p, hsa-miR-103a-3p, hsa-miR-106a-3p, hsa-miR-106b-5p, hsa-miR-107, hsa-miR-1184, hsa-miR-1205, hsa-miR-1227-5p, hsa-miR-1245b-3p, hsa-miR-125a-3p, hsa-miR-1263, hsa-miR-127-3p, hsa-miR-128-1-5p, hsa-miR-128-2-5p, hsa-miR-1301-5p, hsa-miR-130a-3p, hsa-miR-130b-3p, hsa-miR-130b-5p, hsa-miR-140-3p, hsa-miR-1468-3p, hsa-miR-148a-3p,
hsa-miR-148b-3p, hsa-miR-149-5p, hsa-miR-152-3p, hsa-miR-154-5p, hsa-miR-155-5p, hsa-miR-1587, hsa-miR-15a-5p, hsa-miR-15b-5p, hsa-miR-16-5p, hsa-miR-17-5p, hsa-miR-181b-2-3p, hsa-miR-181b-3p, hsa-miR-185-3p, hsa-miR-18a-5p, hsa-miR-1908-5p, hsa-miR-1909-3p, hsa-miR-192-5p, hsa-miR-194-3p, hsa-miR-195-5p, hsa-miR-196a-5p, hsa-miR-19a-3p, hsa-miR-19b-3p, hsa-miR-200a-3p, hsa-miR-203b-3p, hsa-miR-20a-5p,
hsa-miR-20b-5p, hsa-miR-21-5p, hsa-miR-2110, hsa-miR-215-5p, hsa-miR-218-5p, hsa-miR-221-3p, hsa-miR-222-3p, hsa-miR-23a-5p, hsa-miR-23b-5p, hsa-miR-2467-3p, hsa-miR-25-5p, hsa-miR-296-3p, hsa-miR-29a-3p, hsa-miR-29c-3p, hsa-miR-301a-3p, hsa-miR-301b-3p, hsa-miR-31-3p, hsa-miR-3119, hsa-miR-3136-5p, hsa-miR-3138, hsa-miR-3147, hsa-miR-3148, hsa-miR-3151-5p, hsa-miR-3154, hsa-miR-3180,
hsa-miR-3180-3p, hsa-miR-3183, hsa-miR-3186-3p, hsa-miR-3187-3p, hsa-miR-3196, hsa-miR-320a-3p, hsa-miR-340-5p, hsa-miR-342-5p, hsa-miR-34a-5p, hsa-miR-34c-5p, hsa-miR-3606-3p, hsa-miR-3613-3p, hsa-miR-3620-5p, hsa-miR-3666, hsa-miR-3670, hsa-miR-3678-3p, hsa-miR-3680-3p, hsa-miR-3689d, hsa-miR-369-3p, hsa-miR-371a-5p, hsa-miR-371b-5p, hsa-miR-372-5p, hsa-miR-373-5p, hsa-miR-374a-5p, hsa-miR-374b-3p,
hsa-miR-374c-5p, hsa-miR-376a-5p, hsa-miR-377-5p, hsa-miR-382-5p, hsa-miR-3928-3p, hsa-miR-3942-3p, hsa-miR-3973, hsa-miR-424-5p, hsa-miR-425-5p, hsa-miR-4255, hsa-miR-4260, hsa-miR-4265, hsa-miR-4271, hsa-miR-4277, hsa-miR-4282, hsa-miR-4283, hsa-miR-4295, hsa-miR-4296, hsa-miR-4311, hsa-miR-4322, hsa-miR-433-5p, hsa-miR-4420, hsa-miR-4425, hsa-miR-4435, hsa-miR-4439,
hsa-miR-4462, hsa-miR-4467, hsa-miR-4480, hsa-miR-4489, hsa-miR-4492, hsa-miR-4498, hsa-miR-449a, hsa-miR-449b-5p, hsa-miR-450b-5p, hsa-miR-452-5p, hsa-miR-4524a-5p, hsa-miR-4524b-5p, hsa-miR-4537, hsa-miR-454-3p, hsa-miR-455-3p, hsa-miR-4656, hsa-miR-4664-5p, hsa-miR-4667-5p, hsa-miR-4671-5p, hsa-miR-4675, hsa-miR-4676-3p, hsa-miR-4693-3p, hsa-miR-4699-3p, hsa-miR-4700-5p, hsa-miR-4701-5p,
hsa-miR-4705, hsa-miR-4708-3p, hsa-miR-4723-3p, hsa-miR-4725-3p, hsa-miR-4741, hsa-miR-4747-5p, hsa-miR-4752, hsa-miR-4767, hsa-miR-4800-5p, hsa-miR-484, hsa-miR-486-3p, hsa-miR-497-5p, hsa-miR-498-5p, hsa-miR-5001-5p, hsa-miR-5002-3p, hsa-miR-5002-5p, hsa-miR-5008-3p, hsa-miR-503-5p, hsa-miR-507, hsa-miR-5100, hsa-miR-513a-3p, hsa-miR-513c-3p, hsa-miR-5196-5p, hsa-miR-519a-3p, hsa-miR-519b-3p,
hsa-miR-519c-3p, hsa-miR-519d-3p, hsa-miR-520g-3p, hsa-miR-520h, hsa-miR-524-3p, hsa-miR-525-3p, hsa-miR-548ac, hsa-miR-548ae-3p, hsa-miR-548ah-3p, hsa-miR-548aj-3p, hsa-miR-548aj-5p, hsa-miR-548am-3p, hsa-miR-548ao-3p, hsa-miR-548aq-3p, hsa-miR-548at-3p, hsa-miR-548aw, hsa-miR-548ay-3p, hsa-miR-548bb-3p, hsa-miR-548d-3p, hsa-miR-548f-5p, hsa-miR-548g-5p, hsa-miR-548h-3p, hsa-miR-548j-3p, hsa-miR-548l, hsa-miR-548n,
hsa-miR-548s, hsa-miR-548x-3p, hsa-miR-548x-5p, hsa-miR-548z, hsa-miR-552-3p, hsa-miR-557, hsa-miR-558, hsa-miR-564, hsa-miR-5701, hsa-miR-581, hsa-miR-582-5p, hsa-miR-584-3p, hsa-miR-586, hsa-miR-588, hsa-miR-590-3p, hsa-miR-6132, hsa-miR-6134, hsa-miR-616-5p, hsa-miR-627-3p, hsa-miR-646, hsa-miR-6499-3p, hsa-miR-6502-5p, hsa-miR-6505-5p, hsa-miR-6507-3p, hsa-miR-651-3p,
hsa-miR-6516-5p, hsa-miR-653-3p, hsa-miR-655-3p, hsa-miR-663a, hsa-miR-6722-3p, hsa-miR-6737-3p, hsa-miR-6760-3p, hsa-miR-6769b-3p, hsa-miR-6770-5p, hsa-miR-6780b-5p, hsa-miR-6781-5p, hsa-miR-6787-5p, hsa-miR-6793-5p, hsa-miR-6796-3p, hsa-miR-6800-5p, hsa-miR-6814-3p, hsa-miR-6816-5p, hsa-miR-6820-5p, hsa-miR-6829-5p, hsa-miR-6833-5p, hsa-miR-6836-5p, hsa-miR-6838-5p, hsa-miR-6847-5p, hsa-miR-6851-5p, hsa-miR-6853-5p,
hsa-miR-6872-5p, hsa-miR-6889-3p, hsa-miR-711, hsa-miR-7111-3p, hsa-miR-7112-5p, hsa-miR-7151-3p, hsa-miR-7157-3p, hsa-miR-7158-3p, hsa-miR-744-5p, hsa-miR-7515, hsa-miR-762, hsa-miR-8069, hsa-miR-8089, hsa-miR-877-3p, hsa-miR-892c-3p, hsa-miR-9-5p, hsa-miR-92a-3p, hsa-miR-92b-3p, hsa-miR-93-5p, hsa-miR-936, hsa-miR-943, hsa-miR-9500, hsa-miR-98-5p, hsa-miR-99a-5p
